# abnormal cochlear inner hair cell physiology

Organism: Mus musculus (genes given as human orthologs)
Source: Harmonizome dataset MPO Gene-Phenotype Associations
Set type: phenotype
Association: gene-phenotype associations from phenotyping studies of knockout mice
Measurement: association by various assays depending on phenotype

any functional anomaly in processes pertinent to the function of cochlear IHCs which constitute the true sensory cell type sending impulses via the cochlear (auditory) nerve (Mammalian Phenotype Ontology, MP_0004433)

Genes (10):
- OTOF (otoferlin)
- KCNMA1 (potassium calcium-activated channel subfamily M alpha 1)
- CHRNA10 (cholinergic receptor nicotinic alpha 10 subunit)
- HPN (hepsin)
- BSN (bassoon presynaptic cytomatrix protein)
- PAX8 (paired box 8)
- THRB (thyroid hormone receptor beta)
- CACNA1D (calcium voltage-gated channel subunit alpha1 D)
- SLC17A8 (solute carrier family 17 member 8)
- CHRNA9 (cholinergic receptor nicotinic alpha 9 subunit)

Link: http://www.informatics.jax.org/searches/Phat.cgi?id=MP:0004433
